ciliary basal body
Xenopus tropicalis, Gene Ontology annotations

A membrane-tethered, short cylindrical array of microtubules and associated proteins found at the base of a eukaryotic cilium (also called flagellum) that is similar in structure to a centriole and derives from it. The cilium basal body is the site of assembly and remodeling of the cilium and serves as a nucleation site for axoneme growth. As well as anchoring the cilium, it is thought to provide a selective gateway regulating the entry of ciliary proteins and vesicles by intraflagellar transport.

Identifier: GO:0036064
Synonyms: cilial basal body; cilium basal body; kinetosome; microtubule basal body
Parent terms: is a microtubule organizing center; part of cilium
Child terms with annotated genes: kinociliary basal body (1)
Aspect: cellular component
Evidence codes: IBA biological aspect of ancestor; IEA electronic annotation; ISS sequence or structural similarity

Genes annotated directly (1):
- armc9 (armadillo repeat containing 9): located in, IEA; ISS | is active in, IBA

Genes annotated directly: located in, IEA | is active in, IBA (6):
- bbs7 (Bardet-Biedl syndrome 7)
- cep20 (centrosomal protein 20)
- dzip1l (DAZ interacting zinc finger protein 1-like)
- ift88 (intraflagellar transport 88)
- ofd1 (oral-facial-digital syndrome 1)
- rttn (rotatin)

Genes annotated directly: located in, ISS | is active in, IBA (6):
- cfap20 (cilia and flagella associated protein 20)
- cep41 (centrosomal protein 41kDa)
- tbc1d31 (TBC1 domain family member 31)
- entr1 (endosome associated trafficking regulator 1)
- cfap157 (cilia and flagella associated protein 157)
- cep78 (centrosomal protein 78kDa)

Genes annotated directly: located in, ISS (5):
- agbl2 (AGBL carboxypeptidase 2)
- atxn10 (ataxin 10)
- b9d1 (B9 protein domain 1)
- daw1 (dynein assembly factor with WDR repeat domains 1)
- ift122 (intraflagellar transport 122)

Genes annotated directly: located in, IEA (6):
wdr35, mkks, rp2, wdr11, wtip, cfap410

Genes annotated directly: is active in, IBA (47):
- ift56 (intraflagellar transport 56)
- itf54 (intraflagellar transport 54)
- LOC100493599 (spermatogenesis-associated protein 7 homolog)
- cfap206 (cilia and flagella associated protein 206)
- drc4 (dynein regulatory complex subunit 4)
- bbs5 (Bardet-Biedl syndrome 5)
- bend5 (BEN domain containing 5)
- KIAA0586 (KIAA0586)
- bbs4 (Bardet-Biedl syndrome 4)
- odad3 (outer dynein arm docking complex subunit 3)
- ift172 (intraflagellar transport 172)
- odf2l (outer dense fiber of sperm tails 2-like)
- ttll2 (tubulin tyrosine ligase like 2)
- ift20 (intraflagellar transport 20)
- poc1a (POC1 centriolar protein A)
- saxo2 (stabilizer of axonemal microtubules 2)
- ttll9 (tubulin tyrosine ligase like 9)
- cfap184 (cilia and flagella associated protein 184)
- cfap126 (cilia and flagella associated protein 126)
- spata7 (spermatogenesis associated 7)
- ahi1 (Abelson helper integration site 1)
- cibar1 (CBY1 interacting BAR domain containing 1)
- fbf1 (Fas (TNFRSF6) binding factor 1)
- dzip1 (DAZ interacting zinc finger protein 1)
- rilpl1 (Rab interacting lysosomal protein-like 1)
- cplane2 (ciliogenesis and planar polarity effector 2)
- ttll13 (tubulin tyrosine ligase like 13)
- ttc8 (tetratricopeptide repeat domain 8)
- dync2li1 (dynein, cytoplasmic 2, light intermediate chain 1)
- cfap263 (cilia and flagella associated protein 263)
- ttll7 (tubulin tyrosine ligase like 7)
- tapt1 (transmembrane anterior posterior transformation 1)
- cep19 (centrosomal protein 19kDa)
- nedd1 (NEDD1 gamma-tubulin ring complex targeting factor)
- cibar2 (CBY1 interacting BAR domain containing 2)
- ttll11 (tubulin tyrosine ligase like11)
- ssx2ip (SSX family member 2 interacting protein)
- ttbk2 (tau tubulin kinase 2)
- ttll4 (tubulin tyrosine ligase like 4)
- ift81 (intraflagellar transport 81)
- ttll1 (tubulin tyrosine ligase like 1)
- ssna1 (Sjogren syndrome nuclear autoantigen 1)
- ttll5 (tubulin tyrosine ligase like 5)
- bbs2 (Bardet-Biedl syndrome 2)
- ift140 (intraflagellar transport 140)
- ssx2ipl (synovial sarcoma, X breakpoint 2 interacting protein like)
- pcm1 (pericentriolar material 1)
